Organism: Homo sapiens
Source: Probes & Drugs

Targets (12):
- AR (androgen receptor): biochemical pActivity 5.72
- ATP1A1 (ATPase Na+/K+ transporting subunit alpha 1): biochemical pActivity 7.66
- ATP1A2 (ATPase Na+/K+ transporting subunit alpha 2): biochemical pActivity 7.66
- ATP1A3 (ATPase Na+/K+ transporting subunit alpha 3): biochemical pActivity 7.66
- ATP1A4 (ATPase Na+/K+ transporting subunit alpha 4): biochemical pActivity 7.66
- ATP1B1 (ATPase Na+/K+ transporting subunit beta 1): biochemical pActivity 7.66
- ATP1B2 (ATPase Na+/K+ transporting subunit beta 2): biochemical pActivity 7.66
- ATP1B3 (ATPase Na+/K+ transporting subunit beta 3): biochemical pActivity 7.66
- CYP3A4 (cytochrome P450 family 3 subfamily A member 4): biochemical pActivity 5.45
- CYP3A5 (cytochrome P450 family 3 subfamily A member 5): biochemical pActivity 5.56
- FXYD2 (FXYD domain containing ion transport regulator 2): biochemical pActivity 7.66
- ZFP91 (ZFP91 zinc finger protein, atypical E3 ubiquitin ligase): biochemical pActivity 6.33

Compound: BUFALIN
